Organism: Xenopus tropicalis
Source: Gene Ontology annotations
Aspect: molecular function
Evidence codes: IBA biological aspect of ancestor; IEA electronic annotation

Genes annotated directly (1):
- mettl9 (methyltransferase 9, His-X-His N1(pi)-histidine): enables, IEA; IBA

GO term: protein-L-histidine N-pros-methyltransferase activity
Catalysis of the reaction: L-histidyl-[protein] + S-adenosyl-L-methionine = N(pros)-methyl-L-histidyl-[protein] + S-adenosyl-L-homocysteine.
Identifier: GO:0106370
Parent terms: is a N-methyltransferase activity; is a protein methyltransferase activity; is a S-adenosylmethionine-dependent methyltransferase activity
